microRNA set: METTL13
Species: Homo sapiens
Database: miEAA, miRTarBase mature

microRNAs (3):
- hsa-miR-16-5p
- hsa-miR-193b-3p
- hsa-miR-769-3p
